protein localization to nuclear inner membrane
Schizosaccharomyces pombe, Gene Ontology annotations

A process in which a protein is transported to, or maintained in, a location within the nuclear inner membrane.

Identifier: GO:0036228
Parent terms: is a protein localization to membrane; is a protein localization to nuclear envelope
Aspect: biological process
Evidence codes: IBA biological aspect of ancestor

Genes annotated directly (2):
- nup155 (nucleoporin, WD repeat Nup155): involved in, IBA
- nup44 (FG-nucleoporin Nup44): involved in, IBA
